# Attenuated Familial Adenomatous Polyposis

Organism: Rattus norvegicus
Source: Rat Genome Database disease ontology annotations
Evidence codes: ISO sequence orthology

Genes annotated directly (1):
- Apc (APC regulator of WNT signaling pathway): ISO from ClinVar PMID:11257105

Identifier: DOID:9006802
Synonyms: AFAP; Familial Adenomatous Polyposis, Attenuated
Parent terms: is a familial adenomatous polyposis
